Organism: Rattus norvegicus
Source: Gene Ontology annotations
Aspect: biological process
Evidence codes: IEA electronic annotation; IEP expression pattern; IGI genetic interaction; IMP mutant phenotype; ISO sequence orthology

Genes annotated directly (15):
- Dspp (dentin sialophosphoprotein): involved in, IEP PMID:22012415
- Serpine1 (serpin family E member 1): involved in, IEP PMID:16105028
- Zfhx3 (zinc finger homeobox 3): involved in, ISO
- Smad4 (SMAD family member 4): involved in, IEA; ISO
- Rock1 (Rho-associated coiled-coil containing protein kinase 1): involved in, IGI with Rock2 (occurs in fibroblast of cardiac tissue; regulates protein kinase activity) PMID:28679962; IEA; ISO
- Gdf10 (growth differentiation factor 10): involved in, IEP PMID:10079200
- Rock2 (Rho-associated coiled-coil containing protein kinase 2): involved in, IGI with UniProtKB:Q63644 (occurs in fibroblast of cardiac tissue; regulates protein kinase activity) PMID:28679962; IEA; ISO
- Runx3 (RUNX family transcription factor 3): involved in, IEA; ISO
- Men1 (menin 1): involved in, IMP PMID:15054094
- Edn1 (endothelin 1): involved in, IEP PMID:11061980
- Cited1 (Cbp/p300 interacting transactivator with ED-rich tail 1): involved in, ISO
- Il1r1 (interleukin 1 receptor type 1): involved in, IEP PMID:9233842
- Muc2 (mucin 2, oligomeric mucus/gel-forming): involved in, IEP PMID:15980276
- Eng (endoglin): involved in, IEP PMID:22941949
- Itgb1 (integrin subunit beta 1): involved in, IEP PMID:18378961

Genes annotated directly: acts upstream of or within, ISO (5):
Abcg2, Cd2ap, Lrrc25, Smad2, Smad3

Further genes annotated to more specific terms (188):
AABR07043897.1, Abl1, Acta2, Actr3, Acvr1, Acvr1c, Acvrl1, Adam9, Adgre1, Akr1c3, Amhr2, Ankrd1, Apaf1, Appl1, Appl2, Arg1, Arrb2, Asz1, Atf3, Bambi, Bmp8b, Bmpr1a, Calcr, Cav1, Ccl2,
Ccl5, Ccn3, Ccr1, Ccr5, Cdh5, Cdkn2b, Cited2, Cldn1, Cldn5, Col1a1, Col1a2, Col3a1, Col4a2, Creb1, Crk, Crkl, Csf1r, Ctsk, Cx3cr1, Cyp11a1, Dab2, Dbn1, Dcstamp, Ddr2, Dlx1,
Dnmt1, Dusp22, Eid2, Eln, Enpp1, Epb41l5, Ero1a, Fbn1, Fermt2, Fgfr2, Fn1, Fos, Foxh1, Fshb, Fut8, Fyn, Gcnt2, Gdf11, Hdac2, Hipk2, Hpgd, Hsd3b1, Hyal2, Id1, Igf1r,
Isl1, Itgb5, Itgb6, Itgb8, Jun, Kdm6a, Kmt2a, L1cam, Lgals5, Lims1, Lrp1, Lrrc32, Ltbp2, Ltbp3, Ltbp4, Map3k1, Map3k7, Mapk14, Mapk7, Mef2c, Mir125a, Mir130a, Mir142, Mir143, Mir145,
Mir155, Mir183, Mir192, Mir21, Mir212, Mir223, Mir26a1, Mir27a, Mir30a, Mrtfa, Mstn, Muc4, Myocd, Ndp, Nfatc1, Nfkbiz, Nlk, Nodal, Nos3, Nox4, Nr3c1, Pak2, Parp1, Pdcd5, Pde2a,
Pde3a, Pdgfa, Pdgfd, Pdia3, Pecam1, Penk, Pml, Postn, Ppargc1a, Ppm1a, Ptk2, Ptprk, Pxn, Rapgef3, Rgcc, Rgccl1, Runx1, Scx, Selenon, Sfrp1, Sirt1, Skil, Smad1, Smad5, Smad7,
Smad9, Snrnp70, Sox5, Sox6, Sox9, Spi1, Src, Star, Stat3, Stk16, Tab1, Tgfb1, Tgfb2, Tgfb3, Tgfbr1, Tgfbr2, Tgfbr3, Tgfbr3l, Tnrc6c, Tp53, Usp15, Usp9x, Wfikkn1, Wfikkn2, Wnt10a,
Wnt2, Wnt4, Wnt5a, Wnt7a, Wwox, Xcl1, Yes1, Zeb1, Zfp36l1, Zfp36l2, Zfyve9, Zmiz1, Zyx

GO term: response to transforming growth factor beta
Any process that results in a change in state or activity of a cell or an organism (in terms of movement, secretion, enzyme production, gene expression, etc.) as a result of a transforming growth factor beta stimulus.
Identifier: GO:0071559
Synonyms: response to TGF-beta stimulus; response to TGFbeta stimulus; response to transforming growth factor beta stimulus
Parent terms: is a response to growth factor
Child terms with annotated genes: cellular response to transforming growth factor beta stimulus (197)
